Organism: Homo sapiens
Source: Probes & Drugs

Targets (16):
- CACNA1D (calcium voltage-gated channel subunit alpha1 D): biochemical pActivity 4.15
- CACNA1C (calcium voltage-gated channel subunit alpha1 C): biochemical pActivity 4.15
- SCN2A (sodium voltage-gated channel alpha subunit 2): biochemical pActivity 5.09
- SCN8A (sodium voltage-gated channel alpha subunit 8): biochemical pActivity 5.09
- CYP2D6 (cytochrome P450 family 2 subfamily D member 6 (gene/pseudogene)): cellular pActivity 6.0
- SCN10A (sodium voltage-gated channel alpha subunit 10): biochemical pActivity 5.09
- SCN5A (sodium voltage-gated channel alpha subunit 5): biochemical pActivity 5.09
- CACNA1S (calcium voltage-gated channel subunit alpha1 S): biochemical pActivity 4.15
- CACNA1F (calcium voltage-gated channel subunit alpha1 F): biochemical pActivity 4.15
- SCN4A (sodium voltage-gated channel alpha subunit 4): biochemical pActivity 5.09
- SCN1A (sodium voltage-gated channel alpha subunit 1): biochemical pActivity 5.09
- KCNH2 (potassium voltage-gated channel subfamily H member 2): biochemical pActivity 5.98
- SCN7A (sodium voltage-gated channel alpha subunit 7): biochemical pActivity 5.09
- SCN3A (sodium voltage-gated channel alpha subunit 3): biochemical pActivity 5.09
- SCN11A (sodium voltage-gated channel alpha subunit 11): biochemical pActivity 5.09
- SCN9A (sodium voltage-gated channel alpha subunit 9): biochemical pActivity 5.09

Compound: AJMALINE
